Transcription factor: FOXA3 (forkhead box A3)
Species: Homo sapiens
Database: ChEA3 tissue library, pancreas
Content: genes co-expressed with the factor in samples of this tissue

Co-expressed genes (300):
TFF1, STARD10, BCAS1, CLDN18, B3GNT6, IL1R2, CYP2C18, IHH, REG4, LGALS4, CAPN9, TFF3, RAB25, PRR15L, CTSE, SLC26A5, MUC5AC, TFF2, CDHR5, VSIG1, VSIG2, MTND4P20, CREB3L1, CLDN23, TM4SF5,
PSAPL1, PLEKHG6, LTK, RFLNA, LRRC31, MTND4P19, MUC17, CBLC, NECTIN2, MUC3A, PIK3C2G, MTND4P35, FER1L6, MAPK3, RP11-400G3.5, CLTB, IGKJ4, GPS2P2, MARCKSL1, CGN, PKDCC, C9orf152, GATA6, RAPGEFL1, IGHV1-68,
CCDC183, AGR3, VIL1, KALRN, APOBEC1, CIDEC, PRSS8, IGLV3-29, PRR15, IGSF9, RP11-903H12.5, IGKV3D-7, GALM, MUCL3, RASSF6, VILL, ENTPD8, RP11-459D22.1, KLC4, TP53I11, IGHJ1, FA2H, IGHG1, ANXA10, PGAP3,
LINC03040, BPIFB1, AOC1, ORMDL3, SFTA2, PSCA, VASP, TJP3, MAGI3, DOK4, TBC1D3E, PLEKHB1, MECOM, SEMA4G, GAL3ST1, PPFIBP2, RPL36P16, CYP2C58P, TST, RP11-812E19.9, PNKD, BTNL8, RAD17P1, SULT1C2P2, GALNT6,
INAVA, HNF4A, TOX3, HDHD3, FBXO46, HEPH, NR1I2, ERBB2, F11R, ABHD17C, IL2RG, RTN2, CAPN5, IGHV3-21, CACFD1, NYNRIN, SMPD3, TBX6, ARSL, ZNF703, RP11-30H9.1, TMPRSS2, STAP2, CDCA4P3, ITPKA,
CDC42EP5, ZFPM1, TMBIM1, CCL15-CCL14, HDAC11, SLC27A3, PAK1, RASA4CP, CEACAM5, RNPEPL1, CAMSAP3, AMN, PRKCD, TMEFF1, IGKV3-7, IGHV1-58, MGLL, GATA4, ZFP36L2, DNM2, IGHV1-69-2, CDHR2, DMWD, USH1C, MOGAT2,
FBLIM1, SOX21, EGLN3, SPINT1, ANG, TMEM82, SRC, GPRC5C, LHFPL1, C6orf132, CYP2T3P, FOXQ1, RP11-719K4.3, VWA2, GPRIN2, PPP1R37, WDTC1, BDH2, NR2F6, GJB1, HID1, IGHG4, ZNF219, SERPINF2, RASSF7,
PHETA1, MISP, AP1M2, SLC44A4, MUC20, LFNG, ISX, NHERF4, RHOC, TMEM253, EPHA1, SPDEF, TMEM63B, RP5-1187M17.10, PLEKHA6, PCYT2, RCOR2, AKR7A3, SACK1E, SYMPK, SSBP3, EMID1, EBF4, WFIKKN1, TMEM98,
FKBP4P1, RAB11FIP4, DEGS2, CH17-212P11.5, TRNP1, ST6GALNAC1, MDK, ZBTB7C, GMDS, SLC25A1, BCL2L15, OVOL1, QPRT, ACY3, SERINC2, HNF1A, KIF13B, EFNA2, SHROOM3, LPCAT4, WFDC2, FIGNL2, NPC1L1, TMEM125, VRTN,
KLK12, RP11-48O20.5, GPR160, CRACD, LMO7, ARHGEF16, DQX1, PLCD1, FOXP4, PLEKHH1, HES1, MPST, TMEM38A, GPX2, PRODH, ALAD, TRIM15, AC073150.6, CTDSP1, PFKL, RNF39, NPY5R, LAD1, LSR, KLK4,
PLA2G10, NREP, FAM162B, SLC7A3, ELF3, TMEM92, FOXA2, CYP2C9, TRAF4, PPP1R14D, DDAH2, SPINK5, RAB43, CYP27A1, PPP1R13L, MEX3D, FBP1, PDE11A, RTKN, MMP15, HYAL1, RABL6, PPP1R1B, HPGD, IRF7,
EFNA1, ZNF513, BCL2L14, FOSL2, PKP3, MED16, RARB, GPR108, C2orf72, DLL1, GSDMB, SERPINF1, S100A14, IGHG3, CYP2S1, TCF7L2, CRABP1, NPY1R, CPXM1, AC104131.1, AMOT, CEACAM16, WASF1P1, GPC2, CRYM
